GOCC_UNCONVENTIONAL_MYOSIN_COMPLEX
Homo sapiens, MSigDB 2026.2.Hs, GO cellular component

unconventional myosin complex

Exact source: GO:0016461

Members (8):
- DYNLL2 (dynein light chain LC8-type 2)
- MYL6 (myosin light chain 6)
- MYL6B (myosin light chain 6B)
- MYO18B (myosin XVIIIB)
- MYO1C (myosin IC)
- MYO1F (myosin IF)
- MYO6 (myosin VI)
- MYO9A (myosin IXA)
